Gene set: ywhaz
Organism: Homo sapiens
Source: Harmonizome dataset GeneRIF Biological Term Annotations
Set type: biological term
Association: gene-biological term associations from literature-supported statements describing functions of genes
Measurement: association by literature curation
tyrosine 3-monooxygenase/tryptophan 5-monooxygenase activation protein, zeta. This gene product belongs to the 14-3-3 family of proteins which mediate signal transduction by binding to phosphoserine-containing proteins. This highly conserved protein family is found in both plants and mammals, and this protein is 99% identical to the mouse, rat and sheep orthologs. The encoded protein interacts with IRS1 protein, suggesting a role in regulating insulin sensitivity. Several transcript variants that differ in the 5' UTR but that encode the same protein have been identified for this gene. [provided by RefSeq, Oct 2008] (NCBI Entrez Gene Database, 7534)

Genes (5):
YWHAZ, EEF1A1, PTK2, CTNNB1, RPL13A
